Organism: Candida parapsilosis CDC317
Source: Gene Ontology annotations
Aspect: cellular component
Evidence codes: IEA electronic annotation

Genes annotated directly (1):
- CHC1: part of, IEA

GO term: clathrin complex
A protein complex that consists of three clathrin heavy chains and three clathrin light chains, organized into a symmetrical three-legged structure called a triskelion. In clathrin-coated vesicles clathrin is the main component of the coat and forms a polymeric mechanical scaffold on the vesicle surface.
Identifier: GO:0071439
Synonyms: clathrin triskelion
Parent terms: is a membrane protein complex; part of clathrin coat
